PE(20:2(11Z,14Z)/20:4(8Z,11Z,14Z,17Z))
Homo sapiens, Harmonizome dataset HMDB Metabolites of Enzymes

Link: http://www.hmdb.ca/metabolites/HMDB09301
Set type: metabolite
Association: protein-metabolite associations by manual literature curation
Measurement: association by literature curation

Genes (42):
ABHD4, ATP10A, ATP10B, ATP10D, ATP11A, ATP11B, ATP11C, ATP8A1, ATP8A2, ATP8B1, ATP8B2, ATP8B3, ATP8B4, ATP9A, CEPT1, NAPEPLD, PEBP1, PEBP4, PEMT, PISD, PLA2G10, PLA2G12B, PLA2G1B, PLA2G2D, PLA2G2E,
PLA2G2F, PLA2G3, PLA2G4A, PLA2G4B, PLA2G5, PLA2G6, PLD1, PLD2, PLD3, PLD4, PLSCR1, PLSCR2, PLSCR3, PLSCR4, PLSCR5, PLTP, SELENOI
